Organism: Macaca mulatta
Source: Gene Ontology annotations
Aspect: biological process
Evidence codes: IEA electronic annotation

Genes annotated directly: involved in, IEA (6):
ACVR1B, AGO2, C1QBP, SMURF2, SYDE1, VEGFA

GO term: positive regulation of trophoblast cell migration
Any process that activates or increases the frequency, rate or extent of trophoblast cell migration.
Identifier: GO:1901165
Synonyms: up regulation of trophoblast cell migration; up-regulation of trophoblast cell migration; upregulation of trophoblast cell migration
Parent terms: is a positive regulation of cell migration; is a positive regulation of developmental process; is a positive regulation of multicellular organismal process; is a regulation of trophoblast cell migration; is a positive regulation of reproductive process
Regulates: positively regulates trophoblast cell migration
